Organism: Homo sapiens
Source: Harmonizome dataset GeneRIF Biological Term Annotations
Set type: biological term
Association: gene-biological term associations from literature-supported statements describing functions of genes
Measurement: association by literature curation

Genes (19):
ATR CACNA1A CAV1 DUSP1 ENO2 HSF1 HSPD1 IGF1 IL1B IL6 ITGAM MAPK8 MAPK9 MBP MIR155 NFKB1 SELPLG TNF TP53

Set: hypothermia
Reduced body temperature due to failed thermoregulation. (Human Phenotype Ontology, HP_0002045)
